Disease: female stress incontinence
Species: Danio rerio
Database: Alliance of Genome Resources disease annotations
Identifier: DOID:724
Synonyms: female urinary stress incontinence
Parent terms: is a bladder disease; is a Urinary Incontinence, Stress
Evidence codes: IEA electronic annotation

Associated genes (1):
- rgs2 (regulator of G protein signaling 2): marker via orthology, IEA based on Rgs2 (Rno)
